eGFP-FOS_K562_hg19_1
Homo sapiens, Harmonizome dataset ENCODE Transcription Factor Binding Site Profiles

Set type: transcription factor binding site profile
Association: gene-transcription factor binding site profile associations by binding of transcription factor near transcription start site of gene in cell line
Measurement: transcription factor DNA-binding by ChIP-seq

Genes (2783):
SLC49A3 GABARAPL1 SLC38A8 TMEM125 IFTAP SERTAD4 CYC1 DYNLT2B ZNF222 TOR4A STX4 RELA SPINT1 XPOT REEP4 SULT2B1 PAK1 LOC148696 SLC22A11 VDR ABCB8 MAD2L2 HELLS GPRIN2 IPO5
FEM1A HINT2 ALKBH8 OAZ1 ICAM3 LSMEM1 PJA2 XPC KCNK1 MMEL1 FIS1 ZBTB8B PPP1R3E CORO7 MIR30B ZMYM1 UBL4A HINT1 PHF10 SAT1 MIR196A1 SREBF1 LAMB2 RIC8A KCNAB2
ZXDC ATAD3A C2CD2 RSL1D1 CA7 DOCK11 KDM5B WBP2 NEDD4 HGSNAT CHRNA6 NME1-NME2 NMT1 ARFGAP1 GTF2IRD1 FDXACB1 SUSD1 MIR423 MAPRE2 MIR193A KLF11 ANXA6 COL13A1 ACP5 LOC727710
PPP2R5B PPP6R1 PLA2G2F ZNF683 OR8B8 FIBP CIDEC CRBN KPNA4 MED1 SLC35A2 TRAM2 KLLN SNORA67 LAMTOR5 SYTL1 POLR1G IGFBP6 GABPB1 SELENON CXorf65 SS18 SHC3 HDHD3 ZNF571
AP4S1 FBXO32 SFT2D3 CYP51A1 LOC344967 BICD1 NSMF PEX26 SYCN RPN2 ZNF32-AS3 GRHPR XRRA1 ATF4 PLD1 HSPB6 MIX23 P4HB ZNF165 NOXA1 ZMYM6 NICN1 APLNR TLR6 CASP14
ZFP69B OR1J1 RTL6 CALN1 TNFRSF4 LPIN1 EVI5 IWS1 RNASET2 STX18 DENND5A SOD2 CDHR2 LTBP4 MYBPHL SARAF PRSS42P GAPDH ACAD10 SIK3 ZBTB48 ADAMTS14 TMEM18 DPH2 TMEM82
ARHGDIB LRRC8B TFF1 TRAPPC14 CALR3 SESN2 RDH12 DISP1 EEF1A1 MYDGF ACY3 FADS3 RPS8 CEP85L SHISA4 TAS1R3 GTPBP3 PRR29 ASB9 GSPT1 LPAR6 CNPPD1 RAB4B LOC100130093 UBN1
DIAPH1 STAT3 NELFA GABPB2 LOC148413 LY96 FER TMEM144 RHBDF2 PGLS TXNDC15 MIR548K ATF3 LIPG RCN1 C8orf33 FAM13B MALAT1 B3GALT4 CIMIP5 MIR4732 CUTA CRELD1 PNO1 CCSER2
TCEANC TRNAU1AP B4GALT5 GCLM KPNA5 CD84 RNF10 MTHFR GUCA2A GBE1 STX3 ZNF579 CRKL ZNF217 VTN NACC1 AP2A2 XKR8 ZFAS1 DOC2GP RPS6KA1 MIR1-1HG FBXW4P1 ADAM19 CDH7
CRYBG2 TXN2 CDK15 RELB MIR4733 APOC1P1 VAT1 ANXA2 LOC399715 BRAP ARMC5 PABIR3 PAQR4 CYP2R1 CRTAP GGNBP1 LBR KYAT3 EIF2B5 ZNF524 PCK1 GNPTAB ZNF718 ABCA15P LIPT1
F2RL3 MAP4K1 IQCC BTBD19 RBM25 NKG7 GGACT CDC50CP LOC148709 CELA1 DCSTAMP KRT8 VPS9D1 LCN2 ACTMAP GRPEL2 MPI TM2D3 IDH3A MIR4648 SASS6 DMBX1 RASGRP2 GSC2 LOC100506746
LOC284837 PFKL EIF3J EZR TNFRSF17 RAD9B TOMM40L PTPN7 TXNL1 TRIM5 MCM3AP PKMYT1 RWDD2B EXD3 ABCA12 CDC42BPG GHITM PLAU BAG3 MIR2117 RAB29 GLO1 TOMM34 PHLDA3 RAET1L
HMGA1 SNORD50B MIR4510 RAB5A GNAS-AS1 ARID3B GSR FUT2BP ABCC2 EVC2 STON2 VPS28 ZSCAN26 MRPS23 ANAPC10 MIR4472-2 SMIM10 CCRL2 RPS29 CDC42SE1 COX19 ARHGDIA KAT6A CELSR3 FOXO3
TRIP6 PDZD7 CNIH4 N4BP1 PAF1 MEIOB TSEN34 BCL10 FOXA3 GRIN1 GABPB1-IT1 CCDC12 LDB3 FBXO46 MIR4466 MIR636 TOR1AIP2 NSMAF TUBB1 LOC100506023 UTP25 CFAP221 ATF5 EWSR1 SIN3B
UTP11 SGO1 WDR6 PTPRVP TRAF4 DAGLA CAP2 ETNK2 DCLRE1B LOC100289230 HECTD3 NMRAL2P TMEM184A INTS14 NUP210 DEPDC5 MCUB ECM1 ALG13 MAPK1 IPPK LYPLA2 CAMLG DDB2 PARP4
CPEB1 CTTNBP2NL REPS1 FHIP1B JTB KLHL5 OLMALINC PSMD9 TYW2 BORCS7-ASMT SLC45A4 MAPKAP1 NBEAL1 WRNIP1 DNMT3B SLC25A28 SNORA17A CREB3 RETSAT PEX6 ZG16B TMEM43 SLC38A2 PSMD12 SPINK13
DRC9 PITPNC1 DYRK1A ECSIT CPEB3 DDX49 SNORD139 FGF5 LHFPL4 PRDX5 MIR4519 DNM1 LY6K ZNFX1 DOK2 TRIB1 GAB2 DDIT4 GARIN4 USPL1 RILP LSM3 YWHAG ADAT1 FAAP100
IL1RN PPIL3 SLC7A1 TMEM95 NPHP4 ZIC2 PGLYRP4 FTCD FAM180A TFE3 MCC AHNAK ECPAS VPS35L DENND5B ROCK1P1 SCN2B GLUD1 NR1D2 SCARF2 LOC440600 RASSF3 NAB2 ZNF219 SH3BP2
SH2B3 UBA3 NPLOC4 GEMIN8P4 GCN1 ROM1 TMEM234 GTF3A MRPL2 UBE2L3 PHF19 PCYT2 QTMAN RGL3 BCRP2 GFOD1 RIMKLA SSR2 RPS6KC1 P4HTM ZC3H4 NFKB2 UBE2D4 SDF2L1 BACH2
LOC100505782 BTG3 PAPLN MIR27B TMEM106B RHOD SGMS2 MED15 NR1D1 KCTD20 ZNF613 VEZF1 SPSB1 LBX2 BLOC1S1 WNT9A DPP3 ZNF503 BHLHA15 ETV4 PKIG ELK3 IRF2BPL TEX19 MIR4738
ASB5 DRAXIN DLG4 RGL2 RAB36 DDR2 SNX10 LMO2 MYG1 RAPGEF3 RTN3 ZNF518A DUSP13B URM1 CYTOR LOC440028 BCL7B GPX4 PHLDA2 RTEL1-TNFRSF6B ARF4 IST1 GLRX2 ASXL1 RND1
SPRR1B MLKL ARFGAP3 GJD2 RAB1B USP2 COQ8A HRCT1 SPRED1 QRFP MATCAP2 NSRP1 CIZ1 MIR1908 VIM TRAF3IP2 SEPTIN1 PRCC KDM3A TMPRSS11F GAPDHS HNRNPM PIR IRF2BP1 TMT1A
PXT1 CLCF1 LYSMD3 LINC00114 AQP3 KIAA1586 PTGDS TNFRSF8 MBTPS2 CSRNP1 HIVEP3 OR13C4 PIP5K1A CARD8 ZNF280D PGM2 STAT5B NFATC3 PCGF5 ZFYVE28 RNF217 HROB SPATA45 PLA2G4F SH3BP5
NEBL INHA ELL2 PXN CENATAC SPAST PLK1 SPRR2D GLI3 ASPSCR1 EFNA4 SNORA71A PIGS LTBP1 CDC42EP4 LDHA GNGT2 NEURL1 ZDHHC8 TM9SF1 IL4I1 LOC100287042 ASTL CHLSN TSR1
SCG3 ITPKC SLC29A2 VPREB1 DXO CACNG7 RPS15A MAPK8IP3 HS3ST3B1 MEPE LOC644189 CAB39 COX20 LITAF CHAC2 MRPL36 ABHD2 ODAPH UNC13D GPAT3 SPEN-AS1 CITED4 MIR4451 SNAPC4 RPL23A
NFU1 RHBDD3 LACTB2 NAA25 MDM2 PTPN21 MFSD2B FOS ALOX5 LPAR5 SNORD42B SLC26A6 ZCCHC8 HCRT ELF1 CIAO2A PTGDR2 ATP13A2 SFT2D2 TARS2 NF2 EVI2B SNORD114-31 B4GALT3 PAXX
CD55 SPRR2A NAA15 HIC1 NFKBIE ARHGAP21 ECI1 PSAT1 WDFY2 TEX14 LOC286238 TRMT1 KCNK5 JUND PRPSAP1 IFITM10 SIAH2 SAMD8 SLCO3A1 MIR4658 NAP1L1 FBXO34 MAN1B1 AARS1 SNORA44
SP140L LOC284632 MIR3190 MIR148B MIR130B MIR4756 RHOQ SLC25A25 POLR1D MSRB1 CLCN6 RREB1 GINM1 MIR4713 RAB13 RPRD1A AARSD1 SLC12A6 TOR1AIP1 CD2BP2 PNPLA6 PRSS36 ARL16 SLC33A1 C8orf76
DGCR6L PTGES LTK SLC39A5 CHMP3 RAB37 CCDC70 CTNNAL1 DIRAS1 EIF3K KRTAP12-3 MIR3188 PLIN3 ARHGAP9 ATP5F1D SNPH MIR3618 SSUH2 ATP11A RETREG2 MKNK2 RAET1K SLC1A3 GPR183 MAP2K1
MIR1307 PFN1 UTS2B KPNA7 SELENOI USP39 ZDHHC12 MFSD11 TPK1 SETD1A GNA12 UBE2QL1 KCNJ18 MIAT SULT6B1 SEC14L2 IL6 NME1 HHIPL2 ATF6B MT1A EPCAM ADAD2 FAM225B P2RX6
RNF11 AKR7A2 UFSP1 RPL37A TBX10 MBNL1 ACVRL1 JAK2 SMIM14 EIF2S1 RESF1 WDR59 ADAM15 ADAMTSL4 VWA5B1 DGCR5 PSMD2 DENR SDSL CDCA4 CAPN8 ABI3 CKS2 CRIPTO KMT2E
SARM1 CPNE2 IBTK CDC42EP1 OSGIN1 MYRF-AS1 TIMCC IL27RA PRKAR1B MIR3926-1 KLF13 MCM7 EXOSC3 BARD1 WNT11 SH2B2 EGR2 LGR6 MIR589 PNMT SLC26A1 PTS TCEA1 MARCHF3 SNORD1A
CPLX2 ISG20 SIGLEC10 MAN2A2 ANKRD30BL CHRNA9 ST3GAL2 TFPI XPO6 FAM225A ZNF674 NUMBL LOC283332 SPATA25 IGFL4 FGF22 MIR4754 CATSPERD RCCD1 CYB5R3 SUSD3 FBXL17 AZGP1 ZNF548 AHNAK2
TMEM164 SLC9A8 MIR4674 ULK1 KAT8 ACTN4 FLJ33534 DCAF4 KCNIP3 VXN SMARCA2 DDX10 ZFTA TICAM2 MIR3654 TBC1D23 MIR4323 ABCF3 CLTC LOC284009 ERI1 NIPSNAP2 CAVIN1 EIF3I CCR7
LRRC58 SCOC MIR564 RP1L1 MFAP2 BLOC1S1-RDH5 LGR5 PSMD5 INTU RDH13 NUP188 UBL3 EIPR1 BEND6 DIPK1B KRTAP10-4 STK35 E4F1 TXNRD1 E2F7 SGK2 MRPS16 OGT ITGA5 TM4SF19
ARL4A PTPRB MIR760 DNAJB2 LOC100507140 CA5B PKN1 PADI4 N4BP2 CARS2 NOVA2 ALDOA TMTC3 PSMA1 USP42 CLIP2 CYFIP1 SLC35G2 TACO1 NDUFB10 MIR3926-2 DNAAF10 C8orf74 SNORD88B HPD
POM121L2 ANXA11 H2AZ2 ADGRG3 RERE SLC25A19 CST6 ARHGAP10 DAGLB TRIM17 NPHP1 PTPN1 SLC25A42 RAB40C ACTN3 REEP6 ARPC5 SERTAD1 TUBA1C SPAG5 TPGS1 ORC4 GAD1 RGL1 TNFRSF14
LYRM4 PKP3 DPP4 LOC100128288 RHBDL3 MAPRE3 CPN2 CAPN2 KCNH2 PTPMT1 KLF10 KRT5 MLLT11 LOC100130417 UBE2D2 MIR4692 SEPT5-GP1BB GDE1 NAA16 CSF3 MGST2 DHRS7B FOSL1 LOC284080 ZNF534
MIR7-3 ALYREF RUFY3 SLC16A5 ZBTB47 NEAT1 WRAP53 SACK1H CRX KIF21A GP6 AGO3 ARL1 FMNL3 ULBP2 KBTBD7 TCIRG1 N4BP3 PIGO RO60 GATA3 TRAPPC1 CAPN1 FAM131A IRAK2
SLC26A2 CPSF1 KLHL27 ABCE1 AP1S2 SEC14L1 RB1CC1 SUMO2 MRPL24 NUDT18 URGCP SMG9 PRF1 SPRR3 APPL1 BUD31 KSR1 TMED1 EP400 TSLIG1 TPP1 PAFAH1B2 MIR769 FHOD1 FARS2
SSX2IP MIR199B ASIC3 KIAA0513 SORBS3 KCNMB3 TSPAN5 STRN3 HELQ AIFM2 PUS7 THOC6 PROB1 VSTM4 ZNF623 SNRPA TMC8 USP14 ANKRD40 SMPD2 SLC44A1 PUM3 ANTXR1 FKBP2 STK40
NEU1 KLK1 UBXN10 POLL TPD52L2 MCCC2 PLAAT4 WDR81 LGALS12 KBTBD8 SPI1 PRDM10-DT MIR3154 TUBB3 EEF1E1 DNAI4 PRKACA TINF2 MEF2D MIF4GD MIR3153 BCL3 IL17RC RAET1E TOR1A
PCIF1 PPIL6 SNX29 ZNF235 AUP1 AP4B1 E2F6 CLPS CHI3L2 LYPD6B SOCS5 CNPY1 RNPC3 TMCO6 DNAJC5B GALNT6 CHST4 BCAS2 KRTAP10-3 ZNF562 ATP1A3 MIR1293 HILPDA PSMC5 BFSP1
LRRC15 ANKRD46 LOC647323 CNFN DYSF PDLIM7 GPR3 ZNF497 HES4 TSGA10 CPNE7 DUSP22 YPEL5 ANKLE2 ADAMTS4 COL7A1 ATXN2L KANK2 LOC729506 ZNF823 TRPC4AP ZNF93 NDUFAB1 GMDS PAPSS1
LONP1 FZR1 PSAPL1 MIR1207 NFAT5 KLC4 SPATA2 TBK1 ZKSCAN1 RAB34 TCF3 BICDL1 MIR4251 CD3D SPHK1 ATG5 VPS26C DHRS3 SLC20A1 RBBP4 TRIP13 RTEL1 SYTL2 IQCN FLOT2
MIR4687 CD68 SPATC1L LUC7L VPS37B RAB31 SCNN1D PLEKHH3 ACVR1C VAMP5 ISG15 ARAP3 PSMA5 PLPP7 MICALL1 BAG4 KIF12 DUSP14 NUDCD1 UCP2 TMA16 INO80B MIR583 USP6NL RBM7
PPP2R5A SERF2 CORO6 SPTY2D1 EXD1 MAP1LC3C SAP30BP TCP11L1 CFAP68 NSG1 TRIM25 MIR4469 MAP3K5 H2BC15 ZNF185 TPMT TAOK2 NR0B2 AP2S1 TLCD3B TTLL4 TNFRSF18 MICAL2 IQCJ LTAP1
GALNT5 E2F4 LSM1 LOC100128682 SCARNA16 TMEM167B HSCB COQ10B GAL UPP1 DOLK ICA1 PPIL2 IFRD1 IRF2BP2 ZNF410 ZFP91-CNTF LPAL2 RPAP3 SLC75A1 GIT1 TMEM198B ANKRD39 H3-3B CXCL2
NACA DMTF1 MMP19 CORO7-PAM16 TRIM8 SURF4 SLC7A4 ENTPD2 MIR1538 MYEOV CELF3 ZNF785 SSH2 WASF2 ATP5F1E CARD8-AS1 MAP7D1 UBAP2L SIRT6 GABPA MSANTD4 CCDC88B RFX4 RD3 NAPA
AURKA PLK3 C19orf44 AIM2 ERRFI1 ABCC1 MIR4257 ETV5 HK2 TBC1D15 UAP1 LINC00339 EIF6 SEC14L5 UTP14A TGFBRAP1 BAZ2A C3AR1 RHOG SSH1 SLC1A4 MIDN DNAH8 QSOX1 SACK1A
GYPC FIZ1 TTC9B ROCK2 THAP3 CLTB MIR23B TIPRL DNMT1 C19orf12 L1CAM IMMP2L TUBB6 PRSS38 SHROOM1 ZYX CARD19 ZNF341 RANBP6 MAZ ETFB EMP3 MIR3138 DSCR8 CC2D1A
EIF1B CADM4 ZNF358 SERTAD4-AS1 CRK FAM8A1 SPARC CD109 CD164 GSTP1 CKS1B COTL1 SCN9A LOC100505795 LMNA ST8SIA1 SNORA17B ANTXR2 PAEP FSD1 CHCHD4 PRPS1L1 KDSR NOSTRIN MAD2L1BP
TREX1 ZNF233 TMEM239 KMT5C ZNF696 PRDM10 YPEL4 MYADM CTNNA1 ST7 PIK3R2 SNORD38A PDPK1 COXFA4 PRDX6 MAP1LC3B CIB1 OMP ZNF764 RAD51C STING1 CRYBB2P1 ZBTB7B ACTR1B SNORD46
WEE1 CENPW SNORA16A DCTN2 MYO18B COL5A3 ZMIZ1 IFI16 CLDN7 MIR301B EPN3 FNIP1 OR4C3 ACBD4 EHD3 DNMBP KLF4 RASGRP1 ROCK1 TUBB2A PLCD3 LNX1 BCS1L DYNLT4 MIR557
WDR54 TRMT13 APBB3 GMFB TRIM65 STAT6 GARS1 SYNRG BOLA3 VTRNA1-1 TXN UTS2R DDB1 AP1M1 SLC5A11 RAN DCTN4 TMEM9 CLSTN1 GLRX3 TSPO2 UCN2 RDH11 KDM1B SPATA2L
HPVC1 GIPR GTF2A1 ALDH3B1 VCL MON1A OSMR LOC100506801 SBSN INCENP IFIH1 MISP LOC401052 OC90 MSL2 RCOR1 PLEKHB2 DSCR4 EML3 LRRC8E FBXO27 JMJD4 SLC25A39 PACC1 LDLRAD1
DDX60L BTG2 ST7-AS1 TRAK2 LUC7L3 TOP1MT WDR37 MIR623 PCMT1 FGF21 PMFBP1 SPEN CLASRP TNFRSF9 RND2 SMARCC2 SYT7 ADGRF3 CTDSPL SNHG12 SECTM1 EPS8L2 INPP5B ZNF184 RPS27
AP2B1 LINC00235 EEF1E1-BLOC1S5 MIR4664 SPAG17 DCAF1 CCDC174 GNPDA1 CCDC63 C8orf58 RAB30 RBM27 MSMO1 MIR451A PIR-FIGF PPBPP2 USP40 SSU72 HJV SSBP2 EPC2 KLHL21 ACSM4 NANS PSMC4
TBX6 EIF5 FADS1 REXO2 FCGR2A BLVRB MIR3978 HRH1 HSP90AB1 LOC646626 PLP2 VPS45 TAGLN2 DRG2 IRAK1 LYPD5 TMEM185B GOLGA3 ME1 SLC50A1 AHI1-DT MYH16 VPS29 ZNF706 MAST1
EXOC6B XKR9 SPAG7 PPP1R13L ANKRD33 SHTN1 HCFC1R1 LDHAL6A FLJ45079 PLXNA1 AP5S1 ZFYVE1 CEBPB LEKR1 VAMP8 ZNF808 RUNX3 GPR39 NDUFS2 SNORD96A SCFD1 CDK4 ORMDL3 TMIE TUBG2
WNT5B NDUFC1 CD99L2 IKBKG RIPK4 NQO1 SH3TC2 TRNP1 MAP1S ABCB6 GYG1 BIRC3 KCNC4 TRPV3 C3orf80 HTATIP2 IGFN1 PBDC1 SERPINB8 PDE3B SRXN1 TP53INP2 IL36RN SLC67A1 LPXN
WDR82 GPC2 SH2D1B MAPK6 WDTC1 S100A5 THAP9 PIP4P2 ISL2 SNX30 HAUS8 MTMR4 PLEKHF2 CRACR2A SLC49A4 CHMP4B STK10 PURB SERPINB1 SRSF2 SSBP3 COQ8B SPAG5-AS1 ELF4 IL10
MIR4766 PSAP TMBIM1 LOC729966 LFNG VTRNA1-2 EEF1A2 CYP2F1 DAD1 RXRA GPN1 DVL2 CACUL1 FAM216A MIR4505 VPS33B SPC24 SUMF2 TIRAP SLC35F3 CORO2A TTYH1 PISD YTHDF3 GSTO1
ADGRF2P MDK RBM38 PRRT1 DES ARRB2 SKA1 CAST TUBGCP3 SPDYC CHD9 MT2A ANAPC11 MIR1286 MMACHC LOC100130880 ZNF205 CTDSPL2 INSM2 CLK1 HKDC1 PERP HBEGF GADD45A CCDC50
ARHGAP1 S100A4 SNORD114-18 PIM3 LNX2 TNFAIP3 SNX1 TRAPPC12 MIR4258 REST HEPH S100A10 UBE2F SIRT5 ADAMTS7 SLC26A9 ZNF589 MARCHF5 SLC26A4 SCAF1 COL16A1 ZNF879 DYNC1H1 DOT1L LMLN
C20orf141 BOD1L1 SHC4 B4GALT2 ITGA3 ACKR1 TMPPE KCNQ1OT1 INO80B-WBP1 UBXN4 KDM6B ULBP3 VSIG10L CREM ODF2 QTGAL KCNJ14 MRPL23 TNFRSF10B ST7-OT4 ATXN7L2 DDI2 PTPRN B3GALNT2 ATP5PF
TIMP1 TMEM64 NPAS4 TMEM129 SSC5D PCSK6 KDM6A MCL1 INKA1 CEP290 TMEM115 CCDC86 MSANTD3 SMAD6 SLC35A4 MIR718 PSMD7 MAP1A MXD4 DUSP1 EGFL7 GPD1L PITHD1 OPN4 CHST14
SGMS1 RNF182 UBE2J1 POU3F2 ELOVL7 TOP6BL MEAK7 RBM39 ARC ZNF446 RBMXL1 DMXL1 PTPA CXXC1 CAPN15 SHC1 COPS6 IARS1 MOCOS SYMPK MED29 AFF4 CCL5 HNRNPH1 KCNN4
ANXA4 RUNDC1 CD3G POLD4 ZNF227 PPP2R2A HOXC10 SLC39A13 TLE6 FKBP8 RALB UBC DDX19A CCDC175 PLK4 HEXIM2 USP38 ENO1 SLC7A2 NT5C2 RHPN1-AS1 NFYC GCNT1 SPCS2 SBK3
SLC35F6 NPY4R CAMTA1 SLC9B1 LSM10 RALGDS NF1 EMC6 ATP2C2 CDCA8 EXOC3L1 KHDC1L GAS2L1 GRIN2A DMPK LINC00239 RAB1A SLFN12 CLPX LOC145474 CREB3L1 SMCO4 TMTC4 CTSA GRSF1
SNORD38B LOC100131496 SH2D5 SUN2 MNT SACK1G SNORD88A FAM3C ORAI2 SLC38A6 PTP4A2 FKBP5 ABCA2 AMHR2 ZNF595 BMAL2 UCK2 MIR135B LINC01011 SGSM2 SLC5A5 TMEM40 CFP PTEN LIN28A
DKK3 SNHG20 ABCA5 NOLC1 S100PBP KBTBD6 PPP1R27 DCAF8 PFKFB1 LZTS1 LINC02694 EPS15 ADGRE5 GPATCH2L FXYD2 CA13 GRN COL6A2 WHRN IL17C TESC LAPTM4B MRPL46 SLC36A4 PROCA1
MIR2116 ARRDC2 PPP1R12B LOC100287036 AP2M1 ABCC13 ZNHIT1 ELL3 CYP3A5 APOE ARMH1 CAV2 SLC66A1 RHCG DNAJC1 SNORD114-19 TSC22D2 PPA1 EXOC2 KDM2B C3orf52 SH3TC1 LOC100129083 NDUFS6 TSSK2
LINC01963 RAP1B ZNF483 RNASE1 MIRLET7I IL40 ZC3HAV1 ATPSCKMT PSMD14 EPS8L3 TGIF2-RAB5IF PPME1 MIR3189 CHD1L MIR563 FAM162A NEMP1 PDZK1IP1 WTAP NFATC2 TBC1D7 UCKL1 TATDN3 RPTOR CPA6
UROD ELF3 CALM2 RPS6KA4 FLNC AP4M1 MIR451B MIR4301 THEM6 OSER1 CSTF1 UVRAG SUPT4H1 GATB AKAP1 MTMR9LP CACNG3 SLC29A3 VASP MIR22 TMEM179B WDR19 CENPM SPTBN4 CCDC22
MCCC1 TNNC2 GON4L GPC1 MIR4761 PRELID1 MYL6B SUN1 SKI CSTF3 SLC22A20P RIN1 AHCYL2 LOC145783 COL6A1 LAMB3 RAB42 TRMT5 ITGAX ARL6IP4 TMUB1 LOC100499194 OPLAH MBOAT7 ATP11C
CRY1 MRPL57 NMBR PSMA3-AS1 RNF34 AFG3L2 PROSER3 ZNF408 UBE2I MAP1LC3B2 PIANP ABHD4 LRP8 SNORD50A PIM1 TNNI3 LOC100507377 FDX2 MIR3184 AGO1 CCDC159 MIR3198-2 MED18 BCL9L XKR7
XPNPEP2 BNIP5 GLB1 TPM2 F11R SFXN3 CST11 ESPNP SLC25A10 GPN2 UBE2L6 NARS1 TLN1 HSPA13 GADD45G NR1H2 ACBD5 ASPH PERM1 PEX7 ARG2 CCL24 BSPRY GLS CHCHD5
TKFC MAGIX MYL9 MUC2 KRTAP2-4 CC2D1B CELSR2 MAML2 NUP62 ZNF846 FUBP3 PTPRH CLDN5 ZNF414 IL6R OR2AE1 BST2 NEURL3 DNAAF5 MAGEB2 PHLDB1 ZNF512B TACC3 RND3 HBQ1
ASB8 TMEM105 RBM15 EVC MAGOH PDAP1 MIR3646 MIR1205 MAP3K10 GPR6 AIRIM IYD AMT IL19 SPTBN5 AXDND1 ZC3H12D ERCC1 CEP97 H2AC15 IQCJ-SCHIP1 TMEM38B EGF SLC22A4 ATP6V1D
NFIL3 ENO1-AS1 LOC285626 MTMR2 PLAUR FBXO5 NDUFA11 RAD54L2 SNAI3 ABT1 VWA3A LOC339807 RAB4B-EGLN2 PRECSIT RAP2B ADNP2 NIF3L1 ZNF518B GADD45B SAXO4 MIR4715 LINC03042 PLEKHO1 CTSB EDN2
DDX21 FTSJ3 PDE4A STAG3 CTBP1 PPP3CB ALOXE3 FTL ZNF697 YDJC P2RX6P ZNF3 LASP1 MAFF LINC00520 TMEM42 SP100 MIR144 CD320 LAMC1 SPRY4 IFT80 MFSD12 PCGF1 PSMC6
NDUFA5 SIRT7 TMEM245 TMEM131 FBLN2 CBY3 BOP1 KIF3A TMEM87B DKFZp451B082 CNTROB CAND1 CCDC191 MIR1228 SNORA26 CAPNS1 RTL8A ASF1B PUS1 EMILIN2 STX6 FUNDC2 MIR4748 MIR942 AMPD2
PSME4 HBP1 NIBAN2 PLEKHN1 XYLT2 ISYNA1 TWF2 AMIGO2 IL15RA PPP1R15A MXRA7 MDC1 TCEAL8 CCDC121 MPDU1 RPL24 SKP1 FECH KANSL3 LGALS1 SKIL CEBPE COLGALT2 NNMT MIR22HG
CLCN2 ADM RNF223 BORCS5 STRADB SCT ITIH4 TTC33 KISS1 G0S2 PCCA NOTCH1 PCBP4 MIR4462 ADSS1 ERLIN1 SIPA1 TNFRSF12A MIER1 ZNF44 E2F2 KRT3 ZNF326 GLYR1 GJA9-MYCBP
PRR7 RAB33A IFT88 UBALD1 MIR1976 XPO7 IRX4 IGFBP4 LAPTM5 CCT5 SSMEM1 PPP1R14B GSE1 FAM184A NECAB3 SNORA60 IQGAP2 ILKAP SPRED2 PRNP GBP2 POGLUT3 S1PR5 VMAC KCNQ4
IMPA2 AGAP3 SNORD1B MIR205HG CBX6 TENT5B LTC4S APCDD1L NLRP11 PAIP2 FAM204A TMEM221 ZNF215 TF FPR1 USP53 ZSWIM2 NEURL2 CTTN CYTH4 LRRC43 VPS54 TGIF2 LYRM9 STARD10
CTBP1-DT VWA5A GTF3C2 PRX RBBP8NL TJP3 NUCB2 CCNL2 TRAPPC3 MIR3148 KCNH4 KCNJ4 RNF224 MRPS18C H4C2 CACNG1 INAFM1 RNF149 TMEM156 FBXO38 AGGF1 ADGRE3 CMKLR1 DHX34 PLEKHJ1
CCDC32 ARGFXP2 YIF1A STX16-NPEPL1 NDUFA12 VHL MIR1306 MAST2 FLACC1 S100A2 TSKS CAPG KDM4C ARHGAP18 KLF6 EPRS1 BLVRA LRIG2 OPN1SW ESCO1 MATR3 HELZ REPIN1 CLDND2 YEATS4
TMEM11 ANGPT1 CCL26 HEBP2 ZBTB3 AAK1 MARCHF7 SMAP2 FLJ42351 RIC8B CYP4F3 INHBE DPCD LSM14B ULBP1 ZNF793 RRP12 MROH6 TIPARP ESYT1 LOC100272217 MAFG-AS1 ZNF512 TBL1X VAMP2
CALHM3 CRAT LIMK1 ADIPOR1 RECQL5 PTPN23 MIR4492 MIR4690 PLBD2 TMEM53 RPLP0 G6PC3 MYO9B CSNK1E MPG ADGRF4 ACOT9 MIR3651 LOC391322 ENO3 AZI2 SCARNA27 SLC25A45 HLCS TP53
SLMAP SKA3 SRMS SNORD114-17 SHD EIF4E DEDD2 UNC5CL AGPAT4 POLR1F TRMT112 ZSCAN31 MIR4470 ZFAT RSKR SNORA61 TENT4A TECR SAMD10 ENSA HIGD1A FNBP4 TINAGL1 PALD1 SLC25A23
HDAC7 STMP1 SLC71A1 AXIN1 ALDOC TAB3 NDRG2 IL12B FYB1 UHRF1 LHX6 FERMT3 KRT18 TRPM2 MIR4645 B3GNT6 TXLNA RWDD1 GTPBP2 TIPARP-AS1 TYRO3 HYMAI GDF15 SNCG LMAN1L
ABCD1 MFN2 LOC100507564 IGF1R PMPCA HJURP GLRX MRPL17 GUK1 TMEM41B RASIP1 ATP8B3 C10orf71 FADD FCRLA MICALL2 KLHL41 PHTF1 MIR4710 MSH2 TCAP MXD1 CHD6 PNKP MBD6
SLC16A6 MYLK3 TFAP2A ATP5ME ARHGEF40 DLEU2 LOC100507373 CD247 LOC574538 SET DNAH1 NOCT MIR4468 CIC SNUPN HGS PMCH CD63 SPAG9 SPRYD3 DPH6 ZNF526 RNF207 ACADVL NCLN
BHLHE41 SLC35E3 LINC02716 LINC00574 CDHR4 LTO1 QPRT METTL8 DISP3 POC5 ACTC1 LSR BEST1 LENEP TASOR2 SLC25A51 SDC4 C16orf96 PSEN2 FURIN ESRRA DYNC1I2 MIR3191 TCERG1 PIGB
SLEAR GINS3 METTL17 KRT79 PTGR1 BIN3 MMRN2 H1-9P PXK RRAS VPS18 C2CD3 MIR3936 CLU IPO7 DGCR8 AZIN1 DAND5 TMEM37 ILRUN MAPRE1 NAPSA BOLA3-DT SNORD114-4 MIR7-3HG
ELMOD3 RHBDF1 INSIG1 RHOBTB2 LOC286059 SNORD1C LINC02908 LYPLAL1 APOBEC3C UNK DIAPH3 GJA9 ZNF280A MIR1179 SNORD114-5 LOC100505622 TMEM65 YARS1 UBE2F-SCLY KIF20B BRD9 ACVR1B MIR3659 FLVCR2 OSBPL7
PLAT CARMIL3 KIFC3 SF3A2 YIF1B CD300C MIR4736 TMEM14A NOS3 GSK3A TDRKH MIR4530 GDPGP1 MRPS15 S1PR4 ENY2 ARHGEF2 ERBB3 TTLL11 VGF SRGN MGST3 KIAA1143 ZFP91 TMEM128
ADORA3 HS1BP3 MCRIP1 PCYT1A DEDD NFE2L2 MIR155 POLR2H SLC12A4 PLOD3 LINC01555 USP12 SEC61A1 PSMD3 ATG9B MIR4276 YBEY RTBDN MRPS11 LTN1 UCHL5 TAF5L ESPN ID1 LINC01465
GHRL GTPBP1 BLMH SNORA14A DEFB135 RBBP5 DCANP1 SPATA12 THBD SMARCC1 SPACA3 AFTPH TCF12 TM9SF3 ADGRF1 TPH2 BRME1 LIPT2 PRAP1 NSL1 ATP4A SLC17A5 DNM1P35 ZBTB43 FCRLB
ZGLP1 DAZAP1 MACROD1 SMIM13 CCNI YPEL3 RLF RAB24 SNHG4 PDSS1 SPPL2A NDRG1 NMI ZNF274 PHLDB3 MIR4449 RTN4 LRP1 GRM1 MBLAC1 SOCS3 MST1R PCNX2 ARL11 MIR145
URB2 COPE ENTR1 TRIOBP FAM24A AMZ2P1 SNAPC5 SREBF2 HEMGN ZNF276 SUMO3 THUMPD3 LONRF3 GNG5 PAFAH1B1 ZNF593 GPATCH1 ZNF142 STKLD1 NUMB RSPH9 ZFP90 IL2RG PRDM4 PKM
MPV17 ZNF260 DAPK3 PLEKHB1 MIR4712 STIM1 MFGE8 SMC4 FNDC5 ABHD12 GTPBP4 LOC100506083 C11orf71 SACK1F SHLD2 LGALS17A MPP3 HSPBAP1 MBD5 PROP1 ZCCHC24 TNIK PKD2L2 SLC45A3 VTRNA1-3
KLKP1 EFNA2 CLUH LOC100288181 SDCBP RRM2 CTNNB1 NOP14-AS1 ITGAV MROH8 KLHL40 RFFL GPER1 MCAM MIR1208 ARRDC4 ERLIN2 SPMIP8 LOC100652770 NLRP4 ARFGAP2 CCDC163 SNORD114-6 AP3S2 AFF1
PIGY KRT73 CKB COL19A1 C10orf95 SFN POP4 YKT6 ELOVL6 HEXB P2RX4 SNORA84 CARS1 USP3 APOBEC3B GPN3 SNORA71B PLIN5 DIXDC1 FAM78A BORCS7 NEK2 DERL3 CERCAM MIR4434
LINC02870 GRB7 ADAM11 SPMIP3 SYT15 GPRC5C FBF1 MVB12B MELTF RELT MIEN1 TAX1BP3 HTRA2 ZBTB10 VSIR SNORD83A CHST11 TRMO DISC1 CDKN1C DANCR KEAP1 VSTM2L RNF181 COX18
LOC100505549 SERINC5 AP1G1 GALE ECH1 MIR4256 PROKR1 SLC16A3 HECA MIR639 SLC39A3 F3 ZNF503-AS2 PDXK IL17RE MGAT5B PIP5K1C ASGR1 CYREN RHOT1 RRAGC TRIM58 ATG2A FBXO31 SLC33A2
PDE12 STX16 PATL1 KPNA6 HSF1 LOH12CR2 SNORD55 CHRNB4 BET1L ANO8 ZNF778 ARID4A RBPJ MIB1 AIF1L FOSL2 SNHG6 ANLN ATP5MC1 CNPY3 CAMK2G EIF3D ALDH5A1 MATCAP1 PTCH2
ZFAND2B FUT1 TM4SF19-DYNLT2B HEY1 RNASE7 AHI1 FOXA1 BABAM1 DAB2 SPG11 TES TGFBR1 SLC35E4 RABAC1 VDAC2 LOC100287944 RIF1 RACGAP1 MIR4439 TTC4 MARCHF9 ZMYND8 TMEM205 DCAKD STX12
PGR ZNF76 MTMR12 RHPN1 CLIC2 GNB1 SH3BGRL3 BHLHE40 MAFG CHEK2 RANGAP1 KIF15 RFT1 RAC2 POU2F1 HSPA9 USP9X IRF9 OBSL1 DDIT3 CAMSAP1 DNAJC14 DDX3X ARHGAP12 SCN1B
THUMPD2 CHP1 QTRT2 EPHA1 C12orf57 PLEKHG4 AKAP8 C11orf16
